microRNA set: positive regulation of gamma-delta T cell differentiation (GO:0045588)
Species: Mus musculus
Database: miEAA, GO Annotations indirect mature

microRNAs (10):
mmu-miR-122-5p mmu-miR-132-3p mmu-miR-135a-2-3p mmu-miR-26b-5p mmu-miR-29b-1-5p mmu-miR-30e-5p mmu-miR-340-5p mmu-miR-34b-5p mmu-miR-362-5p mmu-miR-449a-5p
